# long QT syndrome 12

Organism: Homo sapiens
Source: GenCC gene-disease validity submissions

Genes (1):
- SNTA1 (syntrophin alpha 1): limited (autosomal dominant, Ambry Genetics); limited (autosomal dominant, Labcorp Genetics (formerly Invitae)) PMID:18591664 PMID:19684871

Identifier: MONDO:0013062
